Organism: Homo sapiens
Source: Enrichr library Rummagene signatures
Set type: gene sets mined from supplementary tables of open-access papers
Resource: https://rummagene.com/

Labelled up (19):
- ADORA1 (adenosine A1 receptor)
- APCDD1 (APC down-regulated 1)
- CA2 (carbonic anhydrase 2)
- CEMIP (cell migration inducing hyaluronidase 1)
- CYP1A1 (cytochrome P450 family 1 subfamily A member 1)
- CYP1B1 (cytochrome P450 family 1 subfamily B member 1)
- DMRTA1 (DMRT like family A1)
- ELMOD1 (ELMO domain containing 1)
- EREG (epiregulin)
- GPNMB (glycoprotein nmb)
- GPRC5B (G protein-coupled receptor class C group 5 member B)
- IL16 (interleukin 16)
- PROKR2 (prokineticin receptor 2)
- PTGS2 (prostaglandin-endoperoxide synthase 2)
- SCUBE3 (signal peptide, CUB domain and EGF like domain containing 3)
- SLC16A6 (solute carrier family 16 member 6)
- SLC27A6 (solute carrier family 27 member 6)
- TIPARP (TCDD inducible poly(ADP-ribose) polymerase)
- VXN (vexin)

Gene list: PMC6132353-oncotarget-09-32761.nxml--Up-regulated
Study: PMC6132353
